Therapeutic Target Database, clinical trial target

Drugs by highest clinical status
Phase 3: Avastin+/-Tarceva (inhibitor)
Investigative: Okadaic acid (inhibitor); ADOCIAQUINONE B (inhibitor); 4-ethoxynaphthalene-1,2-dione (inhibitor)

Function: Dual specificity phosphatase that dephosphorylates MAP kinase MAPK1/ERK2 on both 'Thr-183' and 'Tyr-185', regulating its activity during the meiotic cell cycle.
EC number: EC 3.1.3.16
Class: Phosphoric monoester hydrolase
Synonyms: VH1; Protein-tyrosine phosphatase CL100; PTPN10; Mitogen-activated protein kinase phosphatase 1; MKP1; MKP-1; MAP kinase phosphatase-1; MAP kinase phosphatase 1; Dual specificity protein phosphatase hVH1; CL100
Gene: DUSP1
Target: Dual specificity protein phosphatase 1 (DUSP1)
